microRNA: rno-miR-381-3p
Species: Rattus norvegicus
Database: miRDB v6.0
Method: targets predicted by MirTarget, scored from 50 to 100; a score above 80 is most likely real

Predicted targets, score 80 to 90 (83):
- 9330159F19Rikl (RIKEN cDNA 9330159F19 gene like)
- Abi1 (abl-interactor 1)
- Adamtsl3 (ADAMTS-like 3)
- Akap12 (A-kinase anchoring protein 12)
- Ankrd17 (ankyrin repeat domain 17)
- Ano4 (anoctamin 4)
- Atrn (attractin)
- Camta1 (calmodulin binding transcription activator 1)
- Carmil3 (capping protein regulator and myosin 1 linker 3)
- Cdk1 (cyclin-dependent kinase 1)
- Cep76 (centrosomal protein 76)
- Cftr (CF transmembrane conductance regulator)
- Clcf1 (cardiotrophin-like cytokine factor 1)
- Cnot6l (CCR4-NOT transcription complex, subunit 6-like)
- Col13a1 (collagen type XIII alpha 1 chain)
- Defb51 (defensin beta 51)
- Dek (DEK proto-oncogene)
- Dennd2b (DENN domain containing 2B)
- Dhrs7 (dehydrogenase/reductase 7)
- Dnajc27 (DnaJ heat shock protein family (Hsp40) member C27)
- Dvl2 (dishevelled segment polarity protein 2)
- Eif4enif1 (eukaryotic translation initiation factor 4E nuclear import factor 1)
- Elovl7 (ELOVL fatty acid elongase 7)
- Epb41l1 (erythrocyte membrane protein band 4.1-like 1)
- Errfi1 (ERBB receptor feedback inhibitor 1)
- F3 (coagulation factor III, tissue factor)
- Fam107b (family with sequence similarity 107, member B)
- Fbxo43 (F-box protein 43)
- Firrm (FIGNL1 interacting regulator of recombination and mitosis)
- Fyttd1 (forty-two-three domain containing 1)
- Gfra1 (GDNF family receptor alpha 1)
- Golga2 (golgin A2)
- Grm1 (glutamate metabotropic receptor 1)
- Hdx (highly divergent homeobox)
- Hmgxb4 (HMG-box containing 4)
- Irx3 (iroquois homeobox 3)
- Itga6 (integrin subunit alpha 6)
- Jup (junction plakoglobin)
- Kctd15 (potassium channel tetramerization domain containing 15)
- Kdm2b (lysine demethylase 2B)
- Klf3 (KLF transcription factor 3)
- Lrrcc1 (leucine rich repeat and coiled-coil centrosomal protein 1)
- Lzts2 (leucine zipper tumor suppressor 2)
- Mat2b (methionine adenosyltransferase 2 non-catalytic beta subunit)
- Mphosph9 (M-phase phosphoprotein 9)
- Nectin1 (nectin cell adhesion molecule 1)
- Nfat5 (nuclear factor of activated T-cells 5)
- Nfyb (nuclear transcription factor Y subunit beta)
- Nrxn1 (neurexin 1)
- Pcca (propionyl-CoA carboxylase subunit alpha)
- Phf2 (PHD finger protein 2)
- Pip5k1b (phosphatidylinositol-4-phosphate 5-kinase type 1 beta)
- Plekhg5 (pleckstrin homology and RhoGEF domain containing G5)
- Pnrc1 (proline-rich nuclear receptor coactivator 1)
- Ppp1r17 (protein phosphatase 1, regulatory subunit 17)
- Prpf38b (pre-mRNA processing factor 38B)
- Ptp4a1 (protein tyrosine phosphatase 4A1)
- Pum2 (pumilio RNA-binding family member 2)
- Rapgef5 (Rap guanine nucleotide exchange factor 5)
- Rfx5 (regulatory factor X5)
- Rnf113a2 (ring finger protein 113A2)
- Rnf138 (ring finger protein 138)
- Rrs1 (regulator of ribosome synthesis 1)
- Scaf8 (SR-related CTD-associated factor 8)
- Sele (selectin E)
- Senp7 (SUMO specific peptidase 7)
- Siglecf (sialic acid binding Ig-like lectin F)
- Slc38a2 (solute carrier family 38, member 2)
- Slc39a12 (solute carrier family 39 member 12)
- Slc6a8 (solute carrier family 6 member 8)
- Snapc1 (small nuclear RNA activating complex, polypeptide 1)
- Srsf1 (serine and arginine rich splicing factor 1)
- Syngr3 (synaptogyrin 3)
- Tafa5 (TAFA chemokine like family member 5)
- Tmem39a (transmembrane protein 39a)
- Trpm7 (transient receptor potential cation channel, subfamily M, member 7)
- Usp34 (ubiquitin specific peptidase 34)
- Vezf1 (vascular endothelial zinc finger 1)
- Zbtb10 (zinc finger and BTB domain containing 10)
- Zfp266 (zinc finger protein 266)
- Zfp518a (zinc finger protein 518A)
- Zfp532 (zinc finger protein 532)
- Zmym6 (zinc finger MYM-type containing 6)

Predicted targets, score 90 to 100 (51):
Anks1b, Apaf1, Arid4b, Arih1, Cacna1c, Cacnb2, Casp8ap2, Cbln4, Cldn16, Cnot7, Col11a1, Dcun1d4, Emp2, Fam117a, Fbxo33, Fut9, Gngt1, Gtf2i, Hbp1, Irf6, Khdrbs2, Kif11, Lrrc4, Med14, Mitf,
Nexmif, Nfkbia, Nptn, Nup35, Pdap1, Plcb4, Ppp4r3b, Rabggtb, Selenok, Sephs1, Slc10a3, Spock3, Stx12, Syvn1, Tm9sf2, Trappc2, Trim63, Tusc3, Tut4, Ubn1, Usp15, Wee1, Xpo7, Zfp521, Zfpm2,
Zswim4

Transcript models since retired from RefSeq, score 80 or more (1):
- NM_001106690
